Organism: Mus musculus
Source: CellMarker 2.0
Tissue: Undefined
Condition: Undefined

Marker genes (1):
- Myh11 (myosin, heavy polypeptide 11, smooth muscle): experiment (PMID 33981032)

Cell type: Smooth muscle cell, Undefined, Undefined
Cell Ontology: CL:0000192
Papers: Cross-tissue organization of the fibroblast lineage. Nature 2021 (PMID 33981032)
